GO term: RNA catabolic process
Species: Rattus norvegicus
Database: Gene Ontology annotations
Description: The chemical reactions and pathways resulting in the breakdown of RNA, ribonucleic acid, one of the two main type of nucleic acid, consisting of a long, unbranched macromolecule formed from ribonucleotides joined in 3',5'-phosphodiester linkage.
Identifier: GO:0006401
Synonyms: RNA breakdown; RNA catabolism; RNA degradation
Parent terms: is a RNA metabolic process; is a nucleic acid catabolic process
Child terms with annotated genes: RNA fragment catabolic process (1); mitochondrial RNA catabolic process (6); mRNA catabolic process (132); miRNA catabolic process (16); rRNA catabolic process (14); snRNA catabolic process (3); sno(s)RNA catabolic process (4); tRNA decay (9); DNA replication, removal of RNA primer (2); polyadenylation-dependent RNA catabolic process (2); RNA surveillance (42); CUT catabolic process (5); lncRNA catabolic process (2); pre-mRNA catabolic process (1)
Aspect: biological process
Evidence codes: IBA biological aspect of ancestor; IEA electronic annotation; ISO sequence orthology; ISS sequence or structural similarity

Genes annotated directly (12):
- Exosc5 (exosome component 5): acts upstream of or within, ISO | involved in, IEA; ISO
- Exosc7 (exosome component 7): involved in, ISO
- Oas2 (2'-5' oligoadenylate synthetase 2): acts upstream of or within, ISO
- Rnaseh2a (ribonuclease H2, subunit A): involved in, ISS; ISO
- Rnaseh2b (ribonuclease H2, subunit B): involved in, ISS; IBA; ISO
- Rnaseh2c (ribonuclease H2, subunit C): involved in, IEA; IBA; ISO
- Secisbp2 (SECIS binding protein 2): acts upstream of or within, ISO
- Sidt2 (SID1 transmembrane family, member 2): involved in, ISS; ISO
- Skic2 (SKI2 subunit of superkiller complex): involved in, IEA
- Skic3 (SKI3 subunit of superkiller complex): involved in, IEA
- Supv3l1 (Suv3 like RNA helicase): involved in, ISS; IEA; ISO
- Tent4a (terminal nucleotidyltransferase 4A): involved in, IEA

Genes annotated directly: involved in, IEA; ISO (15):
Rnaset2 Mtrex Exosc10 Pnpt1 Exosc9 Exosc4 Exosc6 Exosc3 Ncbp1 Isg20 Exosc8 Exosc1 Exosc2 Dis3 Dis3l

Further genes annotated to more specific terms (163):
AC118772.1, Ago1, Ago3, Ago4, Angel1, Angel2, Armc5, Atm, Bicc1, C1qbp, Cnot1, Cnot10, Cnot2, Cnot3, Cnot6, Cnot6l, Cnot7, Cnot9, Csde1, Ctif, Dbr1, Dcp1a, Dcp1b, Dcp2, Dcps,
Ddx5, Dhx34, Dis3l2, Dxo, Edc3, Edc4, Eif3e, Eif4a3, Elob, Elobl9, Eloc, ENSRNOG00000066836, Ern2, Fen1, Gtpbp1, Gtpbp2, Hbs1l, Hnrnpm, Hspa1a, Hspa1b, Ints1, Ints10, Ints11, Ints12, Ints13,
Ints14, Ints15, Ints2, Ints3, Ints4, Ints5, Ints6, Ints7, Ints8, Ints9, Khsrp, Lin28a, Lin28b, LOC134480734, Lsm1, Lsm14b, Lsm2, Lsm4, Lsm5, Lsm7, Magoh, Magohb, Mettl16, Mettl3, Mir144,
Mir451a, Mirlet7a1, Mirlet7b, Mirlet7c-1, Mirlet7c-2, Mlh1, Mrto4, Mtdh, Mtpap, Myef2, N4bp2, Nanos2, Nbas, Ncbp2, Noct, Nsun4, Nudt12, Nudt16, Nudt16l2, Oip5-as1, Pabpn1l, Pan2, Pan3, Parn, Patl1,
Patl2, Pde12, Pde6c, Pelo, Pnldc1, Pnrc1, Pnrc2, Pop1, Ppp2ca, Ppp2r1a, Ptbp1, Pym1, Rbm7, Rbm8a, Rbx1, Rc3h1, Rc3h2, Rexo2, Rida, Riok3, Rnaseh1, Rnf10, Rnps1, Samd4a, Skic8,
Slfn4, Slfn9, Smg1, Smg5, Smg6, Smg8, Smg9, Snd1, Ssb, Ssbl1, Swt1, Tent2, Tent4b, Tesk1, Thrap3, Trir, Trnt1, Tut1, Tut4, Tut7, Upf1, Upf2, Upf3b, Wdr82, Xrn1,
Xrn2, Ythdf2, Zc3h12a, Zc3h12d, Zc3h4, Zcchc7, Zfp36, Zfp36l1, Zfp36l2, Zfp36l3, Zhx2, Zpr1, Zswim8
